microRNA set: Slc7a6
Species: Mus musculus
Database: miEAA, miRTarBase mature

microRNAs (1):
- mmu-miR-124-3p
